CDC73
Homo sapiens, miEAA, NPInter mature

microRNAs (96):
hsa-miR-100-5p, hsa-miR-1182, hsa-miR-1193, hsa-miR-124-3p, hsa-miR-1248, hsa-miR-1272, hsa-miR-1279, hsa-miR-1298-5p, hsa-miR-130a-3p, hsa-miR-130b-3p, hsa-miR-141-3p, hsa-miR-142-3p, hsa-miR-144-3p, hsa-miR-149-3p, hsa-miR-150-3p, hsa-miR-154-3p, hsa-miR-155-3p, hsa-miR-15a-3p, hsa-miR-16-1-3p, hsa-miR-183-3p, hsa-miR-186-3p, hsa-miR-18a-3p, hsa-miR-18b-5p, hsa-miR-195-3p, hsa-miR-199a-5p,
hsa-miR-199b-5p, hsa-miR-19a-3p, hsa-miR-19b-1-5p, hsa-miR-200a-3p, hsa-miR-200a-5p, hsa-miR-200b-3p, hsa-miR-2052, hsa-miR-20a-3p, hsa-miR-23b-3p, hsa-miR-28-3p, hsa-miR-29a-3p, hsa-miR-300, hsa-miR-301a-3p, hsa-miR-301b-3p, hsa-miR-3064-5p, hsa-miR-3065-3p, hsa-miR-3121-3p, hsa-miR-3133, hsa-miR-3139, hsa-miR-3144-3p, hsa-miR-3158-3p, hsa-miR-3163, hsa-miR-3183, hsa-miR-330-3p, hsa-miR-340-3p,
hsa-miR-340-5p, hsa-miR-345-5p, hsa-miR-34b-3p, hsa-miR-361-3p, hsa-miR-3666, hsa-miR-371a-3p, hsa-miR-373-3p, hsa-miR-374a-3p, hsa-miR-374b-3p, hsa-miR-380-3p, hsa-miR-381-3p, hsa-miR-425-5p, hsa-miR-4274, hsa-miR-4282, hsa-miR-4295, hsa-miR-432-3p, hsa-miR-449c-3p, hsa-miR-454-3p, hsa-miR-4735-5p, hsa-miR-487a-3p, hsa-miR-494-3p, hsa-miR-495-3p, hsa-miR-497-3p, hsa-miR-539-5p, hsa-miR-548c-3p,
hsa-miR-548d-3p, hsa-miR-548l, hsa-miR-548n, hsa-miR-548u, hsa-miR-551b-3p, hsa-miR-561-3p, hsa-miR-5688, hsa-miR-581, hsa-miR-587, hsa-miR-588, hsa-miR-590-3p, hsa-miR-601, hsa-miR-616-3p, hsa-miR-626, hsa-miR-630, hsa-miR-6504-5p, hsa-miR-7-1-3p, hsa-miR-7-2-3p, hsa-miR-708-3p, hsa-miR-802, hsa-miR-875-3p
